positive regulation of DNA metabolic process
Mus musculus, Gene Ontology annotations

Any process that activates or increases the frequency, rate or extent of the chemical reactions and pathways involving DNA.

Identifier: GO:0051054
Synonyms: positive regulation of DNA metabolism; up regulation of DNA metabolic process; up-regulation of DNA metabolic process; upregulation of DNA metabolic process
Parent terms: is a positive regulation of macromolecule metabolic process; is a regulation of DNA metabolic process
Regulates: positively regulates DNA metabolic process
Child terms with annotated genes: positive regulation of deoxyribonuclease activity (1); positive regulation of telomere maintenance (77); positive regulation of DNA repair (148); positive regulation of DNA replication (48); positive regulation of DNA recombination (83); positive regulation of DNA strand elongation (2); positive regulation of strand invasion (1); positive regulation of mitochondrial DNA metabolic process (3); positive regulation of meiotic DNA double-strand break formation (1); positive regulation of DNA catabolic process (8); positive regulation of DNA biosynthetic process (60)
Aspect: biological process
Further genes annotated only to more specific terms: 308
Evidence codes: IEA electronic annotation; ISO sequence orthology

Genes annotated directly (4):
- Ager (advanced glycosylation end product-specific receptor): involved in, IEA
- Atad5 (ATPase family, AAA domain containing 5): involved in, IEA
- Ino80 (INO80 complex subunit): involved in, IEA
- Npm2 (nucleophosmin/nucleoplasmin 2): involved in, ISO; IEA

Genes annotated directly: involved in, ISO (5):
- Anxa3 (annexin A3)
- Oga (O-GlcNAcase)
- Igf1r (insulin-like growth factor I receptor)
- Pfn1 (profilin 1)
- Npm1 (nucleophosmin 1)
